regulation of DNA recombination (GO:0000018)
Caenorhabditis elegans, WormEnrichr library Coexpression Predicted GO Biological Process 2018

Set type: genes predicted for the term from their co-expression with genes already linked to it

Genes (200):
msh-2, exos-4.2, taf-6.2, mel-28, imb-3, ints-1, gla-3, algn-8, smgl-2, nprt-1, aspm-1, mrp-7, rict-1, mrp-4, cua-1, npp-14, marc-6, pifk-1A, sep-1, smg-3, phka-1, vps-54, ears-1, catp-6, rga-3,
hecd-1, coh-3, Y57A10A.31, uba-1, npp-6, prde-1, alkb-8, pole-1, smc-4, prmt-5, eel-1, rde-1, fbf-2, ddb-1, wago-4, npp-3, tat-3, dhc-1, hcp-2, F44E7.4, Y54E10A.11, mlst-8, skih-2, sinh-1, hrde-1,
gcn-2, disl-2, gmps-1, msh-5, gop-1, glh-2, mut-14, gfat-2, znfx-1, npp-21, him-1, plk-2, Y54E2A.4, npp-9, immt-2, ani-2, ocrl-1, vha-7, rpn-1, wrn-1, npp-10, ttc-7, ego-1, sart-3, top-3A,
elli-1, ect-2, cin-4, cdc-48.2, parg-1, scc-2, par-3, mdt-17, let-99, let-363, cul-3, rpl-11.1, ntl-2.2, T05H10.1, apc-1, lex-1, fln-1, ufd-3, pms-2, mars-1, atl-1, xpf-1, dog-1, acly-2, scc-3,
toe-1, klp-19, coh-4, cogc-1, pgap-1, vars-1, him-6, ima-2, htp-3, cec-10, dna-2, cars-1, hcp-1, pold-1, luc-7L3, mre-11, rrf-3, zwl-1, ppw-1, smgl-1, tbc-9, letm-1, met-2, ced-3, xpc-1,
wee-1.3, chc-1, klp-18, polq-1, glp-1, puf-8, K12D12.5, cye-1, tbcd-1, vps-16, xpd-1, top-3B, iars-2, kca-1, uba-2, rtel-1, msh-6, spd-1, egg-4, ubr-1, rpn-2, prg-1, F25G6.9, spd-5, chl-1,
trr-1, acl-6, gcn-1, nmy-2, nsun-2, smg-8, psme-4, vps-35, F52C6.3, cand-1, vps-11, npp-15, egl-45, cyp-31A3, cmtr-1, drp-1, gld-1, tim-1, ints-2, iars-1, such-1, zyg-9, gex-3, lars-1, R06F6.8,
sdha-2, ife-3, vps-18, cyp-31A2, sqv-6, atm-1, qns-1, nos-1, rme-8, C17G10.1, clk-2, parn-1, rme-2, tpp-2, elpc-1, F26F2.7, hsp-90, par-4, hira-1, R05D3.12, mut-7, apc-17, csr-1, Y48C3A.20, rod-1
